# development of primary male sexual characteristics

Organism: Homo sapiens
Source: Harmonizome dataset GO Biological Process Annotations 2023
Set type: biological process
Association: gene-biological process associations from curated gene annotations
Measurement: association by literature curation

Genes (47):
CSDE1, UTF1, ADAM2, LRP2, FSHR, ADAM21, SOX15, NCOA4, ADAM32, SOX9, MAMLD1, GATA3, WT1, WNT5A, FGF9, TFAP2C, CGB3, DNAAF11, SRD5A2, GATA1, PRKACG, ZFP42, BIK, ADAM17, MSH2,
ADAM20, INHBA, LHCGR, TGFB2, SIX4, LHFPL2, GATA4, TEX19, AKR1B1, RBMY1B, KIT, WNT4, NR5A1, KITLG, MEA1, AKR1C3, WNT2B, ADAM30, SOX8, GATA6, NR0B1, ADAM29

Link: http://amigo.geneontology.org/amigo/term/GO_0046546
